Disease: Brain Infarction
Species: Homo sapiens
Database: DisGeNET, curated associations
UMLS: C0751955
Class: Disease or Syndrome

Associated genes (5):
- FGF2 (fibroblast growth factor 2): score 0.31; CTD; 1 papers
- PLAT (plasminogen activator, tissue type): score 0.31; CTD; 1 papers
- CYBB (cytochrome b-245 beta chain): score 0.30; CTD; 1 papers
- GPR17 (G protein-coupled receptor 17): score 0.30; CTD; 1 papers
- SIRT1 (sirtuin 1): score 0.30; CTD; 1 papers
